Organism: Homo sapiens
Source: TargetScanHuman 8.0
Method: default predictions from seed matches in 3' UTRs; a lower score predicts stronger repression

Cumulative weighted context++ score -0.4 or lower (52):
AC007375.1 AC007390.5 ACTR3 ADIPOR2 AJAP1 ALX4 ATOH8 CES4A CKS1B DLK2 DNAJC5G EFNA1 ETNK2 FAM124A FAM222B HIF3A HOXB6 KNOP1 KPRP LSMEM2 MEOX1 MRPS27 NSUN5 ONECUT2 PAK1
PGBDF PHB2 POLR1G PPP1R14D PTMS RAB8B RMND5B RNF24 SDC3 SLC36A3 SLC38A12 SRRM4 SSH3 STMP1 SUMF2 TFRC TMEM151B TMUB2 TPD52L2 TSPO2 UNC45A VPS26A VTA1 YWHAB ZBTB39
ZNF384 ZNF81

Score from -0.4 to -0.2 (145):
AC022532.1, AGFG2, AGO4, ANKRD34A, ANKRD52, ANXA11, ARHGAP9, ARL2BP, ASCC2, ATG9B, AVPR2, B3GNT1, BAZ2A, BCAS3, BTG2, C17orf78, CALCOCO1, CAMK2A, CD79A, CD84, CDC42EP1, CDKN1A, CDX1, CEP85, CHD3,
CLCN6, CNTNAP1, COPS7B, CSNK2A1, CTD-2207O23.12, CTDNEP1, CYB561D1, DAG1, DAND5, DCAF7, DHCR24, DISP2, DKFZP434H0512, DKFZP761J1410, DNAJB13, DRGX, EMC10, EPS8L1, EVX2, FBXL17, FKBP4, FOXL1, FRMD5, FRMPD3, FSD1,
FTCD, FUNDC2, FXYD5, GAB2, GGT7, GJA5, GPN2, GPR3, GSK3A, H6PD, HNF4A, IGF2BP2, IL18BP, KCNJ11, KCNK3, KLF13, KNTC1, LCMT2, LINC02898, LRRC27, LYPD6, LYSMD1, LZTS3, MAP7D1, MAX,
MBD6, MCTP1, MGAT5B, MGST3, MIER2, MPZ, MSI2, MXI1, NF2, NKAIN4, NMNAT2, NNT, NOX5, NT5DC3, ORAI1, OSBPL10, PACS1, PAK4, PANK3, PAPLN, PARP11, PAX3, PDPR, PEAR1, PEX26,
POU6F1, PPAN-P2RY11, PRUNE1, RASL10A, RBPMS, RORC, RP5-850E9.3, RRM2, RWDD2B, S100A16, SACK1B, SACK1F, SEMA4G, SGPL1, SGSM2, SLC16A2, SLC25A53, SLC36A1, SNX21, SOX5, SPNS2, SPOUT1, ST14, ST3GAL1, SYT11,
TAB1, TDRKH, TEX261, TIMM13, TOM1L2, TP53INP2, TRIM8, TSTD2, UBA2, UBR2, UPF2, VPS36, YWHAG, ZBTB20, ZCCHC14, ZFP36L1, ZNF641, ZNF831, ZPR1, ZSWIM6

Score weaker than -0.2, or not scored (251):
ABCA9, ABCF3, ABHD2, ACTR1A, ADCYAP1R1, AFF1, AGO1, AMER1, AMPD3, APOA5, APOC3, ARHGAP35, ARHGEF15, ATP6V1C2, ATRN, ATRNL1, ATXN1L, ATXN7L3, ATXN7L3B, BEND6, BNC2, BSN, CADM2, CCAR2, CCBE1,
CCDC9, CDC42BPA, CDIPT, CDK16, CDK8, CELF1, CELF3, CELSR2, CEMIP, CENPF, CHD9, CLCN5, CMTM4, CMTM7, CREB1, CRHR2, CRP, CRTAP, CUL3, DBNL, DCHS1, DDN, DDX19B, DLGAP2, DMWD,
DNAJC10, DNM1, DPH1, DPYSL3, DRP2, DVL3, DYRK3, EBF4, ECE2, EFCC1, ELOVL6, EMX1, ETNK1, FAM193B, FAM199X, FAM216B, FAM53C, FOSL2, FRMD8, GABRB3, GABRE, GCNT4, GDF11, GDF5-AS1, GINS4,
GLIS3, GRIN1, GRK5, HCN4, HM13, HS6ST3, HTRA2, IGFBP5, IKBKE-AS1, IL18R1, IL23R, IRF1, JMJD1C, JUND, KCNK10, KDSR, KIAA1549, KIAA1549L, KIF1C, KLHDC10, KLHL38, KSR1, LAMTOR1, LCLAT1, LIMD1,
LINC02875, LRCH4, LRP4, LRP8, LRRC7, LRRFIP1, LUZP1, MAPK4, MAPK8IP3, MDGA1, MED1, MEF2D, MFRP, MGA, MID2, MIDEAS, MLLT3, MMP14, MMS19, MRM1, MXD1, MYL9, NAB2, NAGA, NELFE,
NIN, NOVA1, NPEPPS, NPLOC4, NTMT1, OGFOD2, OGT, ONECUT1, ONECUT3, OSBP, OTOF, OTUD7A, OVCA2, OXSR1, PARP16, PDE10A, PDE3A, PDE7A, PEA15, PEG10, PFN2, PHAF1, PHF21A, PLCB3, PLCD3,
PLEC, PLEKHM3, PLXNA4, PLXNC1, POMGNT1, PPARGC1A, PPFIA4, PPM1H, PPP4R1L, PRMT7, PRPF38B, PTAFR, PTEN, PTGIS, PTPRT, QSOX1, RAB6B, RACGAP1, RAD50, RAD9A, RC3H1, REEP1, RGP1, RORA, RSPO3,
SDHAF1, SECISBP2, SEMA4D, SENP1, SERTAD3, SF1, SHFL, SHISA9, SHISAL1, SHMT2, SLC23A2, SLC35F2, SLC38A1, SLC41A1, SLC48A1, SLC5A1, SLC66A1, SMARCE1, SMDT1, SMG1, SNPH, SORBS1, SPTBN2, SRC, SRRD,
STARD10, STN1, STRBP, STRIP1, STX5, SUFU, SURF2, SYN1, SYT2, SYT9, SZT2, TAOK1, TCF7, TECPR2, TGFBR2, THRA, THRB, THTPA, TMEM120B, TMEM151A, TMEM181, TMEM33, TMPRSS4, TNFRSF1B, TNPO2,
TRIM66, TSPAN17, TSPAN31, TTC28, TTC5, TTC9C, TUB, UBE2I, UBTF, UNC5B, USP47, VWA1, WDTC1, WIPF3, WNK3, WNT3A, WNT8B, YTHDC1, ZBTB10, ZDHHC2, ZDHHC5, ZDHHC8, ZFHX2, ZFP91, ZNF512B,
ZNF703

microRNA family: miR-485-5p (seed GAGGCUG)
Members: hsa-miR-485-5p AGAGGCUGGCCGUGAUGAAUUC; hsa-miR-6884-5p AGAGGCUGAGAAGGUGAUGUUG
